Organism: Homo sapiens
Source: Rat Genome Database disease ontology annotations
Evidence codes: EXP inferred from experiment; IAGP association of genotype and phenotype; ISO sequence orthology

Genes annotated directly (5):
- CDX2 (caudal type homeobox 2): IAGP from ClinVar PMID:25741868
- PCSK5 (proprotein convertase subtilisin/kexin type 5): EXP from CTD PMID:18519639
- RYR1 (ryanodine receptor 1): IAGP from ClinVar PMID:10484775
- VANGL1 (VANGL planar cell polarity protein 1): EXP from CTD; IAGP from ClinVar; IAGP from OMIM; 1 more
- ZBTB16 (zinc finger and BTB domain containing 16): ISO PMID:27727328

Disease: caudal regression syndrome
A physical disorder that is characterized by impairment of the development of the lower half of the body.
Identifier: DOID:0080700
Synonyms: agenesis of sacrum; caudal dysgenesis syndrome; caudal dysplasia sequence; caudal regression sequence; Hypoplasia of sacrum; Lumbosacral agenesis
Parent terms: is a physical disorder; is a meningocele; is a Multiple Abnormalities
